Organism: Homo sapiens
Source: Enrichr library CellMarker Augmented 2021
Set type: marker genes of a cell type
Resource: http://biocc.hrbmu.edu.cn/CellMarker/

Genes (100):
IL20RB, SPRR2E, SACK1B, KRT6A, RNASE7, KRT16P4, PGLYRP4, GJB4, FOXN1, ZNF750, KRT16P5, SH3RF2, SPRR4, KRT78, KRT6B, DSG3, SERPINB3, KRTDAP, IVL, KRT13, FAM25A, FAT2, KRT16, KRT9, CALML3,
SPRR2D, KRT16P3, FGFBP1, ITGB6, ABCG2, LCE3E, UGT1A6, S100A14, ANXA8L1, KRT6C, SERPINB4, SPRR2A, LGALS7, ADGRF4, CLCA2, SCEL, IGFL1, LY6D, EHF, PKP3, LCE1C, PNLIPRP3, KRT17, SERPINB5, RAET1L,
ITGB4, KLK9, GPR87, LAMC2, SPRR1A, DSG1, CALML5, GRHL3, S100A2, KLK8, ALDH3B2, TNS4, SDR16C5, GJB5, CDSN, GJB3, KRT15, TRIM29, SLC10A6, WFDC5, DSC3, FXYD3, KRT16P6, CRCT1, GJB2,
KRT14, LIPK, KLF5, SPRR1B, PGLYRP3, SERPINB13, DUOXA1, SFN, S100A7, HNRNPA1P33, LAMA3, GSDMC, TACSTD2, LAMB3, COL17A1, ANXA8, LGALS7B, PKP1, IRF6, NECTIN4, KRT5, SYT8, KLK5, TP63, LCE3D

Gene set: Limbal Stem cell:Limbal Epithelium
